# ICD10:G710

Organism: Homo sapiens
Source: DISEASES (Jensen lab), knowledge channel; confidence from 1 to 5

Genes annotated directly (1):
- DYSF (dysferlin): confidence 3, AmyCo | confidence 5, MedlinePlus | confidence 4, UniProtKB-KW

Genes annotated directly: confidence 5, MedlinePlus (6):
CNBP, DMPK, DUX4, MYH7, PABPN1, SMCHD1

Genes annotated directly: confidence 5, MedlinePlus | confidence 4, UniProtKB-KW (41):
ANO5, B3GALNT2, B4GAT1, CAPN3, COL6A1, COL6A2, COL6A3, CRPPA, DAG1, DNAJB6, EMD, FHL1, FKRP, FKTN, GMPPB, HNRNPDL, LAMA2, LARGE1, LMNA, PLEC, POGLUT1, POMGNT1, POMGNT2, POMK, POMT1,
POMT2, POPDC1, POPDC3, RXYLT1, SGCA, SGCB, SGCD, SGCG, SYNE1, SYNE2, TCAP, TMEM43, TNPO3, TRAPPC11, TRIM32, TTN

Genes annotated directly: confidence 4, UniProtKB-KW (21):
DPM1, LIMS2, BET1, ITGA7, PYROXD1, CHKB, DPM2, GGPS1, COL12A1, JAG2, DPM3, HMGCR, CAV3, SNUPN, TRIP4, DES, MYOT, TOR1AIP1, GIPC1, INPP5K, GOSR2
